Organism: Macaca mulatta
Source: Gene Ontology annotations
Aspect: biological process
Evidence codes: IBA biological aspect of ancestor; IEA electronic annotation

Genes annotated directly (1):
- MPHOSPH8 (M-phase phosphoprotein 8): involved in, IBA; IEA

Genes annotated directly: involved in, IEA (5):
- TASOR (transcription activation suppressor)
- MORC2 (MORC family CW-type zinc finger 2)
- PPHLN1 (periphilin 1)
- ATRX (ATRX chromatin remodeler)
- ZNF512 (zinc finger protein 512)

Further genes annotated to more specific terms (40):
- A0A5F8ART4
- ATF7IP (activating transcription factor 7 interacting protein)
- BEND3 (BEN domain containing 3)
- C19H19orf84 (chromosome 19 C19orf84 homolog)
- CENPV (centromere protein V)
- DNMT1 (DNA methyltransferase 1)
- DNMT3A (DNA methyltransferase 3 alpha)
- DNMT3L (DNA methyltransferase 3 like)
- DOT1L (DOT1 like histone lysine methyltransferase)
- EHMT2 (euchromatic histone lysine methyltransferase 2)
- EZH2 (enhancer of zeste 2 polycomb repressive complex 2 subunit)
- FKBP6 (FKBP prolyl isomerase family member 6 (inactive))
- G2E3 (G2/M-phase specific E3 ubiquitin protein ligase)
- HAT1 (histone acetyltransferase 1)
- HELLS (helicase, lymphoid specific)
- LOC705273 (methyl-CpG-binding domain protein 3-like 5)
- MAEL (maelstrom spermatogenic transposon silencer)
- MBD1 (methyl-CpG binding domain protein 1)
- MBD2 (methyl-CpG binding domain protein 2)
- MBD3 (methyl-CpG binding domain protein 3)
- MBD3L1 (methyl-CpG binding domain protein 3 like 1)
- PIWIL1 (piwi like RNA-mediated gene silencing 1)
- PIWIL2 (piwi like RNA-mediated gene silencing 2)
- PPM1D (protein phosphatase, Mg2+/Mn2+ dependent 1D)
- RIF1 (replication timing regulatory factor 1)
- SETDB1 (SET domain bifurcated histone lysine methyltransferase 1)
- SIRT1 (sirtuin 1)
- SIRT6 (sirtuin 6)
- SMARCA5 (SWI/SNF related, matrix associated, actin dependent regulator of chromatin, subfamily a, member 5)
- SMYD5 (SMYD family member 5)
- SPOCD1 (SPOC domain containing 1)
- SUV39H1 (SUV39H1 histone lysine methyltransferase)
- SUV39H2 (SUV39H2 histone lysine methyltransferase)
- SUZ12 (SUZ12 polycomb repressive complex 2 subunit)
- TDRD1 (tudor domain containing 1)
- TDRD5 (tudor domain containing 5)
- TDRD9 (tudor domain containing 9)
- TNRC18 (trinucleotide repeat containing 18)
- TRIM28 (tripartite motif containing 28)
- ZNF304 (zinc finger protein 304)

GO term: constitutive heterochromatin formation
The compaction of chromatin into heterochromatin, a conformation that is refractory to transcription and in that involves the methylation of histone H3K9. Constitutive heterochromatin cannot be converted back to euchromatin, the transcriptionally-active conformation.
Identifier: GO:0140719
Synonyms: constitutive heterochromatin assembly
Parent terms: is a heterochromatin formation
Child terms with annotated genes: DNA methylation-dependent constitutive heterochromatin formation (27); pericentric heterochromatin formation (6); subtelomeric heterochromatin formation (7); transposable element silencing by heterochromatin formation (18)
